GO term: gluconolactonase activity
Species: Xenopus tropicalis
Database: Gene Ontology annotations
Description: Catalysis of the reaction: D-glucono-1,5-lactone + H2O = D-gluconate.
Identifier: GO:0004341
Parent terms: is a carboxylic ester hydrolase activity
Aspect: molecular function
Evidence codes: IBA biological aspect of ancestor; IEA electronic annotation; ISS sequence or structural similarity

Genes annotated directly (1):
- rgn (regucalcin): enables, IEA; ISS; IBA
